# embryonic appendage morphogenesis (GO:0035113)

Organism: Danio rerio
Source: FishEnrichr library GO Biological Process 2018
Set type: genes annotated to a Gene Ontology biological process

Genes (30):
apc, cdh2, crbn, cul4a, ext2, extl3, fbln1, fgf10a, fgf24, fibinb, hand2, hmcn2, hoxc8a, irx1a, lef1, med12, nipbla, nipblb, pi4kaa, prdm1a, rdh1, sall1a, sall4, sox9a, sox9b,
sp8b, sp9, tbx4, tbx5a, wnt2ba
